# HES1 (hes family bHLH transcription factor 1)

Organism: Homo sapiens
Source: ChEA3 tissue library, upper GI
Content: genes co-expressed with the factor in samples of this tissue

Co-expressed genes (300):
NDUFA12, GNG5, SOWAHD, CSF2RA, RGS16, CCL3, HLA-DPB1, AL136097.1, ATP5ME, RPS15, CCL3L3, CCL3L1, ORC6, CST3, NCF1C, AC109486.1, TECR, SAT1, ZCRB1, RPL3P4, RP11-43D4.2, TRH, RPL27AP8, APRT, FAM133B,
TECRP1, CYP20A1, PRPF38B, SSR4, LILRB3, CLEC10A, POLR2L, RPL28, CCL4, MAFB, NPC2, GDPGP1, RP3-522P13.2, KRTCAP2, RP11-122G18.9, NDUFB3, CNNM2, LY86, RPS13, H3P6, ITM2B, SUB1P1, RP11-2G17.1, SETP11, NPM1P40,
SLIRP, AIF1, KLLN, FAU, RP5-836E8.1, OR7E106P, TYROBP, RP11-129H15.4, TIMM50, TNFAIP6, HLA-DQB1, NPM1P51, RNASET2, NDUFA13, PSMB1, HLA-DPA1, NCALD, CCDC200, ELF2, C9orf72, FCRL1, MRNIP, RPS18, NDUFB11, HLA-DRB3,
GLRX, CHST5, RAD51C, APOBEC3D, RP11-395C3.1, PTPRC, HNRNPA1P54, RPLP1, CEACAM4, BOLA3, TBR1, CARD8, LRTM1, CTC-554D6.1, UNGP1, WI2-89927D4.1, HMGN1, C19orf25, WSB1, PYURF, KCNJ3, MOGAT3, PRDX4, PRRG3, HS3ST3B1,
MICOS13, NLRC4, ASPA, RP11-490G8.1, SERF2, RP11-113I24.1, SPNS3, HSPD1P10, NDUFB7, NLRP2, MAFF, LRAT, HLA-DMB, CACNA1A, PPM1K, TNFRSF13C, DAD1, NDUFA11, EEF1DP7, ICOSLG, FCER1G, HYAL4, RP11-646D13.1, L2HGDH, DPPA4,
SLC25A16, PDGFA, YIPF4, BTBD9, SGK3, FCRL2, UQCC2, LOC102724594, LCMT2, RNASEH2B, NDUFA6, HEPACAM, RPL36A, POTEH, SIGLEC12, SULT1A1, TRIM72, FBXL18, MRPS28, NDUFC1, PDK1, CCL5, HINFP, SAG, BMS1P16,
AC004057.1, SRGAP2B, XAF1, RPL39, CD47, AC009060.1, GADD45B, FOXP1, GAGE1, RPS14, LAMTOR5, SALL4P5, RPS25, FKBP2, P3H1, UBBP3, DCUN1D3, GPX4, ING1, RP11-420H19.3, PARD6B, CD14, HLA-DRB4, HLA-DRB1, P2RY6,
NABP1, RPS21, PFDN5, C19orf84, CEP76, TMBIM4, USP8, AC006509.7, CREM, GAPT, CTD-2062F14.2, RPL36, RP11-641C17.2, COL8A1, UBTFL9, YTHDC1, PPM1N, MSR1, FTLP14, AC012671.2, RP11-325O24.5, ZSWIM1, MRPS23, ADH4, RPS20P24,
RP11-809N15.3, CXorf38, RPL36AL, FYB1, CD300LF, CFAP144P1, FCMR, SERPINB9, METTL21A, RP11-404O13.4, NDUFA1, RFX1, OST4, RP13-157F18.2, TRA2A, KCNH5, SH3BGRL3, POTEB3, GPR85, ZNF70, TMEM134, MTND1P23, PPIAL4A, ZNF397, ZNF414,
CFAP74, MLLT3, C11orf98, SCYL3, SDC3, RP11-217O12.1, IFITM2, ABHD18, RPL22L1, IRGM, RPS9, ZNF268, CD300A, PSG2, CEACAM22P, RP3-455H14.1, UQCRH, ERCC4, GYG2P1, RPS6P7, FAM153A, FBXO48, PCDHB1, SEC14L6, ZNF302,
C2orf68, ARHGEF38, RP11-306I1.1, RPL18AP3, MGST2, CARD16, RUNX3, ESRRB, RP1-34L19.1, RBP7, HBEGF, CEP43, RP3-347M6.1, ZNF486, ZNHIT1, FTL, RP4-569D19.5, BROX, SELENOK, ZNG1A, GEMIN7, C2orf92, BCDIN3D, USHBP1, SNRPG,
MTCO3P5, AC018892.9, ZFP36L1, LMOD3, ITGAX, PET100, PSG6, GPX7, ZNF527, BSND, RPL9, CAV3, COX4I1, AC010677.5, AC009977.1, MRPS5, OR4G11P, SHOX, GABBR2, GSTA1, OR7E154P, RP11-315O8.1, LINC02898, PRR27, MTHFD2P1
